# anaplastic astrocytoma

Organism: Homo sapiens
Source: Alliance of Genome Resources disease annotations
Evidence codes: IEA electronic annotation; IEP expression pattern

A malignant astrocytoma that is characterized by cells with regular, round to oval nuclei.

Associated genes (2):
- KRAS (KRas proto-oncogene, GTPase): marker, IEP PMID:19179066
- POLE (DNA polymerase epsilon, catalytic subunit): implicated via orthology, IEA based on POL2 (Sce)

Identifier: DOID:3078
Synonyms: anaplastic astrocytomas; grade III astrocytic tumor; grade III astrocytoma; grade III astrocytomas
Parent terms: is a malignant astrocytoma
